# U6atac snRNP

Organism: Danio rerio
Source: Gene Ontology annotations
Aspect: cellular component
Evidence codes: ISS sequence or structural similarity

A ribonucleoprotein complex that contains small nuclear RNA U6atac, the Lsm2-8 heptameric ring complex, as well as several proteins that are unique to the U6atac snRNP, most of which remain associated with the U6atac snRNA both while the U6atac snRNP is free or assembled into the U4atac/U6atac snRNP or into a series of spliceosomal complexes.

Genes annotated directly (1):
- sart3 (spliceosome associated factor 3, U4/U6 recycling protein): colocalizes with, ISS

Identifier: GO:0005691
Synonyms: snRNP U6atac
Parent terms: is a spliceosomal snRNP complex
